Organism: Homo sapiens
Source: Harmonizome dataset CTD Gene-Disease Associations
Set type: disease
Association: gene-disease associations by manual literature curation
Measurement: association by literature curation

Genes (7):
- DAPK1 (death associated protein kinase 1)
- IL1A (interleukin 1 alpha)
- SELL (selectin L)
- SLC22A7 (solute carrier family 22 member 7)
- IL10 (interleukin 10)
- PTGS1 (prostaglandin-endoperoxide synthase 1)
- CCL3 (C-C motif chemokine ligand 3)

Gene set: Conjunctival Diseases
Link: http://ctdbase.org/detail.go?type=disease&acc=MESH:D003229
